Phenotype: resistance to magnesium chloride and sodium dodecyl sulfate (part 3 of 4)
Species: Schizosaccharomyces pombe
Database: PomBase single-locus phenotype annotations
Description: An increased chemical resistance phenotype observed in the vegetative growth phase of the life cycle in which cells grow in the presence of higher concentrations of magnesium chloride and sodium dodecyl sulfate than normal.
Identifier: FYPO:0009087
Synonyms: resistance to magnesium chloride and SDS; resistance to magnesium chloride and SDS during vegetative growth; resistance to magnesium chloride and SDS in combination; resistance to magnesium chloride and sodium dodecyl sulfate during vegetative growth; resistance to magnesium chloride and sodium dodecyl sulfate in combination; resistant to magnesium chloride and SDS
Parent terms: is a increased resistance to chemical during vegetative growth

Genes whose perturbation gives this phenotype, continued:
- SPOM_SPBC16A3.02C: SPBC16A3.02cdelta (deletion, cell growth assay) PMID:37787768
- SPOM_SPAC26A3.11: SPAC26A3.11delta (deletion, cell growth assay) PMID:37787768
- ubi5: ubi5delta (deletion, cell growth assay) PMID:37787768
- mxr1: mxr1delta (deletion, cell growth assay) PMID:37787768
- snd1 (tudor domain and nuclease, Snd1): snd1delta (deletion, cell growth assay) PMID:37787768
- duf89: duf89delta (deletion, cell growth assay) PMID:37787768
- med13: med13delta (deletion, cell growth assay) PMID:37787768
- SPOM_SPCC757.04: SPCC757.04delta (deletion, cell growth assay) PMID:37787768
- ppr6: ppr6delta (deletion, cell growth assay) PMID:37787768
- sqs2: sqs2delta (deletion, cell growth assay) PMID:37787768
- sdh6: sdh6delta (deletion, cell growth assay) PMID:37787768
- dap1: dap1delta (deletion, cell growth assay) PMID:37787768
- csr103: csr103delta (deletion, cell growth assay) PMID:37787768
- cxr1 (splicing factor Cxr1): cxr1delta (deletion, cell growth assay) PMID:37787768
- fnx1: fnx1delta (deletion, cell growth assay) PMID:37787768
- ure7: ure7delta (deletion, cell growth assay) PMID:37787768
- nup37: nup37delta (deletion, cell growth assay) PMID:37787768
- cir2: cir2delta (deletion, cell growth assay) PMID:37787768
- cmp7: cmp7delta (deletion, cell growth assay) PMID:37787768
- SPOM_SPAC222.17: SPAC222.17delta (deletion, cell growth assay) PMID:37787768
- trm61: trm61delta (deletion, cell growth assay) PMID:37787768
- SPOM_SPBC776.06C (Arf3/6 docking factor): SPBC776.06cdelta (deletion, cell growth assay) PMID:37787768
- mud1: mud1delta (deletion, cell growth assay) PMID:37787768
- hsp3103: hsp3103delta (deletion, cell growth assay) PMID:37787768
- mrm1: mrm1delta (deletion, cell growth assay) PMID:37787768
- pku70: pku70delta (deletion, cell growth assay) PMID:37787768
- rpn501: rpn501delta (deletion, cell growth assay) PMID:37787768
- isn1: isn1delta (deletion, cell growth assay) PMID:37787768
- mug9: gsr2delta (deletion, cell growth assay) PMID:37787768
- fmo1: fmo1delta (deletion, cell growth assay) PMID:37787768
- SPOM_SPBC21C3.14C: SPBC21C3.14cdelta (deletion, cell growth assay) PMID:37787768
- csn71: csn71delta (deletion, cell growth assay) PMID:37787768
- fmd3: fmd3delta (deletion, cell growth assay) PMID:37787768
- rps401: rps401delta (deletion, cell growth assay) PMID:37787768
- SPOM_SPAC4C5.03: SPAC4C5.03delta (deletion, cell growth assay) PMID:37787768
- ftp105: hid1delta (deletion, cell growth assay) PMID:37787768
- atp4: atp4delta (deletion, cell growth assay) PMID:37787768
- med6: med6delta (deletion, cell growth assay) PMID:37787768
- but2: but2delta (deletion, cell growth assay) PMID:37787768
- hry1: hry1delta (deletion, cell growth assay) PMID:37787768
- trs8502: trs8502delta (deletion, cell growth assay) PMID:37787768
- SPOM_SPAC1071.09C: djc9delta (deletion, cell growth assay) PMID:37787768
- SPOM_SPCC16A11.15C: SPCC16A11.15cdelta (deletion, cell growth assay) PMID:37787768
- mag1: mag1delta (deletion, cell growth assay) PMID:37787768
- rpl3002: rpl3002delta (deletion, cell growth assay) PMID:37787768
- gpd1: gpd1delta (deletion, cell growth assay) PMID:37787768
- rps101: rps101delta (deletion, cell growth assay) PMID:37787768
- SPOM_SPAC23D3.13C: mon2delta (deletion, cell growth assay) PMID:37787768
- mdm31: mdm31delta (deletion, cell growth assay) PMID:37787768
- izh3: izh3delta (deletion, cell growth assay) PMID:37787768
- SPOM_SPBC17G9.12C (hydrolase): SPBC17G9.12cdelta (deletion, cell growth assay) PMID:37787768
- SPOM_SPBP4H10.14C (uncharacterized protein): SPBP4H10.14cdelta (deletion, cell growth assay) PMID:37787768
- srb11: srb11delta (deletion, cell growth assay) PMID:37787768
- mzm1: mzm1delta (deletion, cell growth assay) PMID:37787768
- nod1: nod1delta (deletion, cell growth assay) PMID:37787768
- pub1 (HECT-type ubiquitin-protein ligase E3 Pub1): pub1delta (deletion, cell growth assay) PMID:37787768
- SPOM_SPAC20G8.02: SPAC20G8.02delta (deletion, cell growth assay) PMID:37787768
- nca2: nca2delta (deletion, cell growth assay) PMID:37787768
- ldb1: ldb1delta (deletion, cell growth assay) PMID:37787768
- emp70: emp70delta (deletion, cell growth assay) PMID:37787768
- bit2: bit2delta (deletion, cell growth assay) PMID:37787768
- rpl2301: rpl2301delta (deletion, cell growth assay) PMID:37787768
- gmh4: gmh4delta (deletion, cell growth assay) PMID:37787768
- mel1 (melibiase): mel1delta (deletion, cell growth assay) PMID:37787768
- SPOM_SPAC1F12.04C: SPAC1F12.04cdelta (deletion, cell growth assay) PMID:37787768
- cmr2 (AMP binding enzyme): cmr2delta (deletion, cell growth assay) PMID:37787768
- SPOM_SPBP8B7.31: SPBP8B7.31delta (deletion, cell growth assay) PMID:37787768
- SPOM_SPAC9.06C (5'-methylthioribulose-1-phosphate dehydratase): mta3delta (deletion, cell growth assay) PMID:37787768
- SPOM_SPAC186.08C: ldh1delta (deletion, cell growth assay) PMID:37787768
- SPOM_SPCC895.08C: SPCC895.08cdelta (deletion, cell growth assay) PMID:37787768
- SPOM_SPAC23H4.21: SPAC23H4.21delta (deletion, cell growth assay) PMID:37787768
- ynd1: ynd1delta (deletion, cell growth assay) PMID:37787768
- mug137: mug137delta (deletion, cell growth assay) PMID:37787768
- thp1: thp1delta (deletion, cell growth assay) PMID:37787768
- nmd5: nmd5delta (deletion, cell growth assay) PMID:37787768
- gsk3: gsk3delta (deletion, cell growth assay) PMID:37787768
- cbf12: cbf12delta (deletion, cell growth assay) PMID:37787768
- SPOM_SPBPJ4664.05: aig1delta (deletion, cell growth assay) PMID:37787768
- tip1: tip1delta (deletion, cell growth assay) PMID:37787768
- ppk31: ppk31delta (deletion, cell growth assay) PMID:37787768
- mug151: mug151delta (deletion, cell growth assay) PMID:37787768
- nep2: nep2delta (deletion, cell growth assay) PMID:37787768
- dpe2 (dipeptidyl peptidase): dpe2delta (deletion, cell growth assay) PMID:37787768
- cpn1: cpn1delta (deletion, cell growth assay) PMID:37787768
- rps2202: rps2202delta (deletion, cell growth assay) PMID:37787768
- hhp1: hhp1delta (deletion, cell growth assay) PMID:37787768
- nfs1 (cysteine desulfurase Nfs1): nfs1delta (deletion, cell growth assay) PMID:37787768
- tri1: tri1delta (deletion, cell growth assay) PMID:37787768
- new20 (protein new20): new20delta (deletion, cell growth assay) PMID:37787768
- SPOM_SPBC24C6.09C: SPBC24C6.09cdelta (deletion, cell growth assay) PMID:37787768
- SPOM_SPAC323.04: SPAC323.04delta (deletion, cell growth assay) PMID:37787768
- icl1: icl1delta (deletion, cell growth assay) PMID:37787768
- ght1: ght1delta (deletion, cell growth assay) PMID:37787768
- rpl401 (60S ribosomal protein uL4): rpl401delta (deletion, cell growth assay) PMID:37787768
- cta4: cta4delta (deletion, cell growth assay) PMID:37787768
- mrs3: mrs3delta (deletion, cell growth assay) PMID:37787768
- rps1202: rps1202delta (deletion, cell growth assay) PMID:37787768
- pfl9: pfl9delta (deletion, cell growth assay) PMID:37787768
- SPOM_SPBC16G5.07C: sto1delta (deletion, cell growth assay) PMID:37787768
- atg1803: atg1803delta (deletion, cell growth assay) PMID:37787768
- atg14: atg14delta (deletion, cell growth assay) PMID:37787768
- cox4: cox4delta (deletion, cell growth assay) PMID:37787768
- SPOM_SPCC4B3.13: SPCC4B3.13delta (deletion, cell growth assay) PMID:37787768
- oaa1: oaa1delta (deletion, cell growth assay) PMID:37787768
- pvg1: pvg1delta (deletion, cell growth assay) PMID:37787768
- naa35: naa35delta (deletion, cell growth assay) PMID:37787768
- gas5: gas5delta (deletion, cell growth assay) PMID:37787768
- gpa2: gpa2delta (deletion, cell growth assay) PMID:37787768
- ftm4: ftm4delta (deletion, cell growth assay) PMID:37787768
- epe1: epe1delta (deletion, cell growth assay) PMID:37787768
- eaf1: eaf1delta (deletion, cell growth assay) PMID:37787768
- ure4: ure4delta (deletion, cell growth assay) PMID:37787768
- ase1: ase1delta (deletion, cell growth assay) PMID:37787768
- saf1: saf1delta (deletion, cell growth assay) PMID:37787768
- cyc1: cyc1delta (deletion, cell growth assay) PMID:37787768
- vhc1: vhc1delta (deletion, cell growth assay) PMID:37787768
- SPOM_SPCC613.01 (transporter): SPCC613.01delta (deletion, cell growth assay) PMID:37787768
- SPOM_SPCC569.03: SPCC569.03delta (deletion, cell growth assay) PMID:37787768
- mri1: mri1delta (deletion, cell growth assay) PMID:37787768
- SPBC460.01c: SPBC460.01cdelta (deletion, cell growth assay) PMID:37787768
- cox20: cox20delta (deletion, cell growth assay) PMID:37787768
- arg7: arg7delta (deletion, cell growth assay) PMID:37787768
- car2: car2delta (deletion, cell growth assay) PMID:37787768
- snf59 (SWI/SNF complex subunit Snf59): snf59delta (deletion, cell growth assay) PMID:37787768
- SPOM_SPBC14C8.11C: SPBC14C8.11cdelta (deletion, cell growth assay) PMID:37787768
- sir2: sir2delta (deletion, cell growth assay) PMID:37787768
- gih35 (ATP-dependent RNA helicase): gih35delta (deletion, cell growth assay) PMID:37787768
- hva22: hva22delta (deletion, cell growth assay) PMID:37787768
- ate1: ate1delta (deletion, cell growth assay) PMID:37787768
- cip2: cip2delta (deletion, cell growth assay) PMID:37787768
- osh3: osh3delta (deletion, cell growth assay) PMID:37787768
- eif21: eif21delta (deletion, cell growth assay) PMID:37787768
- dss1: dss1delta (deletion, cell growth assay) PMID:37787768
- dak2: dak2delta (deletion, cell growth assay) PMID:37787768
- thi9: thi9delta (deletion, cell growth assay) PMID:37787768
- SPOM_SPAC869.01: SPAC869.01delta (deletion, cell growth assay) PMID:37787768
- put2: put2delta (deletion, cell growth assay) PMID:37787768
- lys3: lys3delta (deletion, cell growth assay) PMID:37787768
- png3: png3delta (deletion, cell growth assay) PMID:37787768
- fyv4: fyv4delta (deletion, cell growth assay) PMID:37787768
- SPOM_SPCC569.04: SPCC569.04delta (deletion, cell growth assay) PMID:37787768
- rec12: rec12delta (deletion, cell growth assay) PMID:37787768
- rps901: rps901delta (deletion, cell growth assay) PMID:37787768
- nap2: nap2delta (deletion, cell growth assay) PMID:37787768
- kgd1: kgd1delta (deletion, cell growth assay) PMID:37787768
- toc1: toc1delta (deletion, cell growth assay) PMID:37787768
- ptr2: ptr2delta (deletion, cell growth assay) PMID:37787768
- dph7: dph7delta (deletion, cell growth assay) PMID:37787768
- reb1: reb1delta (deletion, cell growth assay) PMID:37787768
- dbl8: dbl8delta (deletion, cell growth assay) PMID:37787768
- mlh1: mlh1delta (deletion, cell growth assay) PMID:37787768
- tls1: tls1delta (deletion, cell growth assay) PMID:37787768
- wwm2: wwm2delta (deletion, cell growth assay) PMID:37787768
- rpl3601: rpl3601delta (deletion, cell growth assay) PMID:37787768
- omh1: omh1delta (deletion, cell growth assay) PMID:37787768
- trs130: trs130delta (deletion, cell growth assay) PMID:37787768
- spc2: spc2delta (deletion, cell growth assay) PMID:37787768
- uba2: uba2delta (deletion, cell growth assay) PMID:37787768
- cao2: cao2delta (deletion, cell growth assay) PMID:37787768
- lsk1: lsk1delta (deletion, cell growth assay) PMID:37787768
- SPOM_SPAC922.06 (3-oxoacyl-): SPAC922.06delta (deletion, cell growth assay) PMID:37787768
- toe2: toe2delta (deletion, cell growth assay) PMID:37787768
- coa6: coa6delta (deletion, cell growth assay) PMID:37787768
- sgo2: sgo2delta (deletion, cell growth assay) PMID:37787768
- uds1: uds1delta (deletion, cell growth assay) PMID:37787768
- tal1: tal1delta (deletion, cell growth assay) PMID:37787768
- set10: set10delta (deletion, cell growth assay) PMID:37787768
- slx9: slx9delta (deletion, cell growth assay) PMID:37787768
- lsb6: lsb6delta (deletion, cell growth assay) PMID:37787768
- aru1: aru1delta (deletion, cell growth assay) PMID:37787768
- hta1: hta1delta (deletion, cell growth assay) PMID:37787768
- sec63: sec63delta (deletion, cell growth assay) PMID:37787768
- bbc1: bbc1delta (deletion, cell growth assay) PMID:37787768
- rpl3703: rpl3703delta (deletion, cell growth assay) PMID:37787768
- SPOM_SPAC18B11.09C: SPAC18B11.09cdelta (deletion, cell growth assay) PMID:37787768
- pus9: pus9delta (deletion, cell growth assay) PMID:37787768
- cnt5: cnt5delta (deletion, cell growth assay) PMID:37787768
- gyp51: gyp51delta (deletion, cell growth assay) PMID:37787768
- asp1: asp1delta (deletion, cell growth assay) PMID:37787768
- trm8: trm8delta (deletion, cell growth assay) PMID:37787768
- tvp15: tvp15delta (deletion, cell growth assay) PMID:37787768
- bud6: bud6delta (deletion, cell growth assay) PMID:37787768
- isp6: isp6delta (deletion, cell growth assay) PMID:37787768
- SPOM_SPAC23C4.09C: SPAC23C4.09cdelta (deletion, cell growth assay) PMID:37787768
- SPOM_SPBC16G5.19: SPBC16G5.19delta (deletion, cell growth assay) PMID:37787768
- ubr11: ubr11delta (deletion, cell growth assay) PMID:37787768
- SPOM_SPBC1604.12 (uncharacterized protein): SPBC1604.12delta (deletion, cell growth assay) PMID:37787768
- mrx11: mrx11delta (deletion, cell growth assay) PMID:37787768
- hul5 (ubiquitin-protein ligase E3): hul5delta (deletion, cell growth assay) PMID:37787768
- rps2801: rps2801delta (deletion, cell growth assay) PMID:37787768
- SPOM_SPCC74.04: SPCC74.04delta (deletion, cell growth assay) PMID:37787768
- sst1: sst1delta (deletion, cell growth assay) PMID:37787768
- SPOM_SPBC3B8.08: SPBC3B8.08delta (deletion, cell growth assay) PMID:37787768
- snf5 (SWI/SNF complex subunit Snf5): snf5delta (deletion, cell growth assay) PMID:37787768
- spf31: spf31delta (deletion, cell growth assay) PMID:37787768
- hht2: hht2delta (deletion, cell growth assay) PMID:37787768
- exg3: exg3delta (deletion, cell growth assay) PMID:37787768
- inp2: inp2delta (deletion, cell growth assay) PMID:37787768
- trm401: trm401delta (deletion, cell growth assay) PMID:37787768
- pdr16 (sec14 family protein): pdr16delta (deletion, cell growth assay) PMID:37787768
- SPOM_SPAC630.04C: SPAC630.04cdelta (deletion, cell growth assay) PMID:37787768
- ssb3: ssb3delta (deletion, cell growth assay) PMID:37787768
- mlg1: mlg1delta (deletion, cell growth assay) PMID:37787768
- rhn1: rhn1delta (deletion, cell growth assay) PMID:37787768
- pcr1 (DNA-binding transcription factor Pcr1): pcr1delta (deletion, cell growth assay) PMID:37787768
- ntu1 (regulatory protein ntu1): ntu1delta (deletion, cell growth assay) PMID:37787768
- apl3: apl3delta (deletion, cell growth assay) PMID:37787768
- klp5: klp5delta (deletion, cell growth assay) PMID:37787768
- cbh1: cbh1delta (deletion, cell growth assay) PMID:37787768
- SPOM_SPAP11E10.01 (ornithine cyclodeaminase family protein): SPAP11E10.01delta (deletion, cell growth assay) PMID:37787768
- hrd3: hrd3delta (deletion, cell growth assay) PMID:37787768
- arz1: arz1delta (deletion, cell growth assay) PMID:37787768
- amf1: amf1delta (deletion, cell growth assay) PMID:37787768
- rrp16 (rRNA processing protein Rrp16): rrp16delta (deletion, cell growth assay) PMID:37787768
- bud20: bud20delta (deletion, cell growth assay) PMID:37787768
- hob1: hob1delta (deletion, cell growth assay) PMID:37787768
- mcp3: mcp3delta (deletion, cell growth assay) PMID:37787768
- whi5: whi5delta (deletion, cell growth assay) PMID:37787768
- SPOM_SPBC16C6.01C: SPBC16C6.01cdelta (deletion, cell growth assay) PMID:37787768
- fft2: fft2delta (deletion, cell growth assay) PMID:37787768
- adl1: adl1delta (deletion, cell growth assay) PMID:37787768
- set3: set3delta (deletion, cell growth assay) PMID:37787768
- SPOM_SPCC1259.16: SPCC1259.16delta (deletion, cell growth assay) PMID:37787768
- SPOM_SPAC11D3.14C: oxp2delta (deletion, cell growth assay) PMID:37787768
- nbl1: nbl1delta (deletion, cell growth assay) PMID:37787768
- ppp16: ppp16delta (deletion, cell growth assay) PMID:37787768
- rad13: rad13delta (deletion, cell growth assay) PMID:37787768
- rga9: rga9delta (deletion, cell growth assay) PMID:37787768
- sgo1: sgo1delta (deletion, cell growth assay) PMID:37787768
- mug94: mug94delta (deletion, cell growth assay) PMID:37787768
- cmc4: cmc4delta (deletion, cell growth assay) PMID:37787768
- hfl1: hfl1delta (deletion, cell growth assay) PMID:37787768
- otu2: otu2delta (deletion, cell growth assay) PMID:37787768
- SPOM_SPCC1235.18 (uncharacterized protein): SPCC1235.18delta (deletion, cell growth assay) PMID:37787768
- wtf13: wtf13delta (deletion, cell growth assay) PMID:37787768
- pth3: pth3delta (deletion, cell growth assay) PMID:37787768
- arp9: arp9delta (deletion, cell growth assay) PMID:37787768
- SPOM_SPAC869.09: SPAC869.09delta (deletion, cell growth assay) PMID:37787768
- SPOM_SPAC14C4.04 (uncharacterized protein): SPAC14C4.04delta (deletion, cell growth assay) PMID:37787768
- rds1: rds1delta (deletion, cell growth assay) PMID:37787768
- lys2: lys2delta (deletion, cell growth assay) PMID:37787768
- mpa1: mpa1delta (deletion, cell growth assay) PMID:37787768
- met8: met8delta (deletion, cell growth assay) PMID:37787768
- gfh1: gfh1delta (deletion, cell growth assay) PMID:37787768
- naa20: naa20delta (deletion, cell growth assay) PMID:37787768
- rpl2802: rpl2802delta (deletion, cell growth assay) PMID:37787768
- SPOM_SPBC19C7.04C (uncharacterized protein): gsr1delta (deletion, cell growth assay) PMID:37787768
- SPOM_SPBC1604.03C: SPBC1604.03cdelta (deletion, cell growth assay) PMID:37787768
- ale1: ale1delta (deletion, cell growth assay) PMID:37787768
- sbh1 (translocon beta subunit Sbh1): sbh1delta (deletion, cell growth assay) PMID:37787768
- tht2: tht2delta (deletion, cell growth assay) PMID:37787768
- pol4: pol4delta (deletion, cell growth assay) PMID:37787768
- SPOM_SPBC1703.13C: mir1delta (deletion, cell growth assay) PMID:37787768
- ski3: ski3delta (deletion, cell growth assay) PMID:37787768
- SPOM_SPAC5H10.10 (NADPH dehydrogenase): SPAC5H10.10delta (deletion, cell growth assay) PMID:37787768
- SPOM_SPBC16H5.14C: SPBC16H5.14cdelta (deletion, cell growth assay) PMID:37787768
- ppk26: pan302delta (deletion, cell growth assay) PMID:37787768
- ofd2: ofd2delta (deletion, cell growth assay) PMID:37787768
- SPOM_SPBC3E7.07C: SPBC3E7.07cdelta (deletion, cell growth assay) PMID:37787768
- bcp1 (thioredoxin peroxidase): bcp1delta (deletion, cell growth assay) PMID:37787768
- mep33: mep33delta (deletion, cell growth assay) PMID:37787768
- def1: def1delta (deletion, cell growth assay) PMID:37787768
- meu7: meu7delta (deletion, cell growth assay) PMID:37787768
- atg101: atg101delta (deletion, cell growth assay) PMID:37787768
- gdh2: gdh2delta (deletion, cell growth assay) PMID:37787768
- gms2 (NST UDP-galactose transporter): gms2delta (deletion, cell growth assay) PMID:37787768
- lin1: lin1delta (deletion, cell growth assay) PMID:37787768
- lnp1: lnp1delta (deletion, cell growth assay) PMID:37787768
- img2: img2delta (deletion, cell growth assay) PMID:37787768
- mca1: mca1delta (deletion, cell growth assay) PMID:37787768
- bis1: bis1delta (deletion, cell growth assay) PMID:37787768
- gdt2: gdt2delta (deletion, cell growth assay) PMID:37787768
- agn2: agn2delta (deletion, cell growth assay) PMID:37787768
- spo12: spo12delta (deletion, cell growth assay) PMID:37787768
- asn2: asn2delta (deletion, cell growth assay) PMID:37787768
- trs8501: trs8501delta (deletion, cell growth assay) PMID:37787768
- uge1: uge1delta (deletion, cell growth assay) PMID:37787768
- fmc1: fmc1delta (deletion, cell growth assay) PMID:37787768
- sur2 (sphingosine hydroxylase/sphingolipid delta-4 desaturase Sur2): sur2delta (deletion, cell growth assay) PMID:37787768
- mga2: mga2delta (deletion, cell growth assay) PMID:37787768
- atd1: atd1delta (deletion, cell growth assay) PMID:37787768
- pfd4: pfd4delta (deletion, cell growth assay) PMID:37787768
- SPOM_SPAC3H1.06C: SPAC3H1.06cdelta (deletion, cell growth assay) PMID:37787768
- php5: php5delta (deletion, cell growth assay) PMID:37787768
- ptc4: ptc4delta (deletion, cell growth assay) PMID:37787768
- rps2201: rps2201delta (deletion, cell growth assay) PMID:37787768
- cox9: cox9delta (deletion, cell growth assay) PMID:37787768
- SPOM_SPAC23H3.11C: max1delta (deletion, cell growth assay) PMID:37787768
- psi1: psi1delta (deletion, cell growth assay) PMID:37787768
- wss1: wss1delta (deletion, cell growth assay) PMID:37787768
- clr5: clr5delta (deletion, cell growth assay) PMID:37787768
- SPOM_SPAC16E8.05C (protein mde1): SPAC16E8.05cdelta (deletion, cell growth assay) PMID:37787768
- fsc1: fsc1delta (deletion, cell growth assay) PMID:37787768
- pgm2: pgm2delta (deletion, cell growth assay) PMID:37787768
- ubc16: pex4delta (deletion, cell growth assay) PMID:37787768
- SPOM_SPBP4H10.16C: SPBP4H10.16cdelta (deletion, cell growth assay) PMID:37787768
- mug30: mug30delta (deletion, cell growth assay) PMID:37787768
- otg2: otg2delta (deletion, cell growth assay) PMID:37787768
- pph3: pph3delta (deletion, cell growth assay) PMID:37787768
- SPOM_SPBC21C3.06: SPBC21C3.06delta (deletion, cell growth assay) PMID:37787768
- rps2502: rps2502delta (deletion, cell growth assay) PMID:37787768
- sod2 (manganese superoxide dismutase): sod2delta (deletion, cell growth assay) PMID:37787768
- SPOM_SPAC11D3.04C: SPAC11D3.04cdelta (deletion, cell growth assay) PMID:37787768
- ten1: ten1delta (deletion, cell growth assay) PMID:37787768
- rcd1: rcd1delta (deletion, cell growth assay) PMID:37787768
- cyp3: cyp3delta (deletion, cell growth assay) PMID:37787768
- thc1: thc1delta (deletion, cell growth assay) PMID:37787768
- met6: met6delta (deletion, cell growth assay) PMID:37787768
- gti1: gti1delta (deletion, cell growth assay) PMID:37787768
- lsc1: lsc1delta (deletion, cell growth assay) PMID:37787768
- mug98: mug98delta (deletion, cell growth assay) PMID:37787768
- atg11: atg11delta (deletion, cell growth assay) PMID:37787768
- SPOM_SPAP27G11.16 (uncharacterized protein): SPAP27G11.16delta (deletion, cell growth assay) PMID:37787768
- rps002 (40S ribosomal protein S0B): rps002delta (deletion, cell growth assay) PMID:37787768
- eaf7: eaf7delta (deletion, cell growth assay) PMID:37787768
- frp1: frp1delta (deletion, cell growth assay) PMID:37787768
- ctr1: ctr1delta (deletion, cell growth assay) PMID:37787768
- mak2: mak2delta (deletion, cell growth assay) PMID:37787768
- sdh3: sdh3delta (deletion, cell growth assay) PMID:37787768
- rec14: rec14delta (deletion, cell growth assay) PMID:37787768
- SPOM_SPAC212.01C: SPAC212.01cdelta (deletion, cell growth assay) PMID:37787768
- rdi1: rdi1delta (deletion, cell growth assay) PMID:37787768
- dal51: dal51delta (deletion, cell growth assay) PMID:37787768
- arp42: arp42delta (deletion, cell growth assay) PMID:37787768
- SPOM_SPBC19C2.10: SPBC19C2.10delta (deletion, cell growth assay) PMID:37787768
- lcl3: lcl3delta (deletion, cell growth assay) PMID:37787768
- mcp7: mcp7delta (deletion, cell growth assay) PMID:37787768
- gmh3: gmh3delta (deletion, cell growth assay) PMID:37787768
- klp6: klp6delta (deletion, cell growth assay) PMID:37787768
- dop1: dop1delta (deletion, cell growth assay) PMID:37787768
- pof4: pof4delta (deletion, cell growth assay) PMID:37787768
- SPOM_SPAC1B2.06: SPAC1B2.06delta (deletion, cell growth assay) PMID:37787768
- hsp3104: hsp3104delta (deletion, cell growth assay) PMID:37787768
- mde5: mde5delta (deletion, cell growth assay) PMID:37787768
- SPOM_SPBC215.01: gyp4delta (deletion, cell growth assay) PMID:37787768
- nup82: nup82delta (deletion, cell growth assay) PMID:37787768
- met16: met16delta (deletion, cell growth assay) PMID:37787768
- cqd1: cqd1delta (deletion, cell growth assay) PMID:37787768
- hba1: hba1delta (deletion, cell growth assay) PMID:37787768
- pus1: pus1delta (deletion, cell growth assay) PMID:37787768
- SPOM_SPAC25G10.01: SPAC25G10.01delta (deletion, cell growth assay) PMID:37787768
- rps001: rps001delta (deletion, cell growth assay) PMID:37787768
- cps1 (carboxypeptidase): cps1delta (deletion, cell growth assay) PMID:37787768
- mpg2: mpg2delta (deletion, cell growth assay) PMID:37787768
- mtl3: mtl3delta (deletion, cell growth assay) PMID:37787768
- fmd2: fmd2delta (deletion, cell growth assay) PMID:37787768
- ppk6: ppk6delta (deletion, cell growth assay) PMID:37787768
- set8: set8delta (deletion, cell growth assay) PMID:37787768
- cyp8: cyp8delta (deletion, cell growth assay) PMID:37787768
- sds23: sds23delta (deletion, cell growth assay) PMID:37787768
- fra1: fra1delta (deletion, cell growth assay) PMID:37787768
- pmc1: pmc1delta (deletion, cell growth assay) PMID:37787768
- mad2: mad2delta (deletion, cell growth assay) PMID:37787768
- gls2: gls2delta (deletion, cell growth assay) PMID:37787768
